# Zinc finger, CCHC-type

Organism: Homo sapiens
Source: Enrichr library InterPro Domains 2019
Set type: genes whose proteins contain a domain or belong to a family
Resource: https://www.ebi.ac.uk/interpro/

Genes (37):
LIN28A ZCCHC9 ERVK-10 ZCCHC24 ZCCHC3 CPSF4 ERVK-24 ZCCHC17 PNMA3 ERVK-9 ZCCHC8 RTL4 ERVK-8 ERVK-19 RBBP6 SREK1IP1 LIN28B SF1 RBM4B ZCCHC13 ZCCHC7 HERVK_113 ZCCHC2 COL25A1-DT RTL3
ZCCHC14 TUT4 SRSF7 ERVK-6 ZCRB1 RBM4 ERVK-7 TUT7 ERVK-21 PEG10 CNBP ERVK-5
